Cell type: Micro L1-6 TYROBP CD74, allen brain
Species: Homo sapiens
Database: Human Reference Atlas ASCT+B tables
Located in: Primary motor cortex
Organ: allen brain
References: Bakken, Trygve E et al. 2021. “Comparative Cellular Analysis of Motor Cortex in Human, Marmoset and Mouse.” Nature 598 (7879): 111–19. https://doi.org/10.1038/s41586-021-03465-8.; https://doi.org/10.1038/s41586-021-03465-8

Gene markers (2):
- APBB1IP (amyloid beta precursor protein binding family B member 1 interacting protein)
- P2RY12 (purinergic receptor P2Y12)
